microRNA family: miR-495-3p
Species: Mus musculus
Database: TargetScan Mouse
Method: predicted from conserved seed matches in 3' UTRs; 8mer sites are usually the strongest, then 7mer-m8 and 7mer-A1

Predicted targets whose best site is 7mer-1a (287):
1700025G04Rik, 5330438I03Rik, Abhd13, Abhd17c, Abhd2, Acsl6, Adgrl2, Adnp2, AI593442, Amotl2, Ap4e1, Apc, Arc, Arhgef12, Arih1, Bcl2l1, Bclaf1, Bend4, Bicral, Bivm, Bmp2k, Bmpr1b, Btg1, Bzw1, Cacna1b,
Camk2a, Cand1, Cbll1, Cbx5, Ccar1, Ccdc122, Ccdc92, Cdca2, Cdh1, Cdh2, Cdyl2, Cep170, Cep97, Cept1, Chd7, Ckap4, Clstn2, Cnot2, Cntn2, Cops7b, Crbn, Crebbp, Csnk1a1, Csrp2, Cyb5r4,
Cyp26b1, D430041D05Rik, Dact1, Dbi, Ddx10, Dennd2d, Dgat2, Dido1, Dlg1, Dlgap2, Dmd, Doc2b, Dpp10, Drp2, Dstn, Dusp1, Dyrk2, Dyrk3, Eef1akmt2, Ehf, Eif5a, Emx2, Ep300, Erbb4, Eri1,
Etv3, Exoc5, Ezr, Fam43a, Fam91a1, Fbxo42, Fbxo8, Fchsd2, Fer, Fgd6, Fgf7, Fyn, G3bp1, Gabrb3, Galnt1, Gdf7, Gipc2, Gja1, Gm17349, Gm49322, Gm9979, Golga7, Gosr1, Gtf2b, Gtpbp2,
Gzf1, Hapstr1, Hif1a, Hmgcr, Hnrnpf, Hsp90aa1, Hspa4l, Igf1r, Il34, Impact, Inpp5f, Itga6, Jade1, Kansl1, Kcnh5, Kcnq4, Kdm2b, Kdm4a, Kif13a, Kirrel1, Kl, Kremen1, Lclat1, Lhx6, Lingo2,
Lnpk, Lnx2, Lrrc57, Macrod2, Mapkbp1, Mapre2, Mars2, Med12, Mgat5, Mib1, Mink1, Mllt1, Mmp14, Mob1b, Mphosph9, Msx1, Mtmr12, Myo9a, Myt1, Nab2, Nadk, Nat8l, Ncoa3, Ndc1, Nek7,
Nell2, Nipal3, Nmt2, Nod1, Notch1, Npcd, Nptxr, Nrk, Nsun3, Nwd2, Orc3, Otud7b, Paip2, Pak2, Pak4, Papln, Pappa, Pcgf5, Pcmt1, Pde8b, Pdgfd, Pgap2, Pgk1, Pgm3, Phc3,
Phf1, Phf19, Phf20, Pi15, Plagl2, Plekhg2, Plxna2, Pnrc1, Ppme1, Prelid3b, Prkab1, Prkd3, Prpf38b, Prr15l, Psmd2, Ptpdc1, Ptpn1, Ptpra, Ptpre, Ptprf, Pxylp1, Rab11b, Rab2a, Rad21, Ralbp1,
Ralgps1, Rap1a, Rap1b, Rap1gap2, Rasa1, Rasgef1b, Rbm33, Rbm7, Reep1, Rffl, Rgma, Ric8b, Rnf170, Rock2, Rsbn1l, Rsrc2, Scamp4, Sec23ip, Sec63, Senp6, Set, Setd2, Sf1, Shank2, Shmt2,
Skap2, Slc12a5, Slc14a1, Slc25a26, Slc37a1, Slc39a6, Slc49a4, Slc8a1, Slit1, Smim14, Smurf1, Snx29, Snx9, Sox13, Sp2, Sp5, Sri, Srsf6, Ssh2, Stau1, Svep1, Swt1, Tbc1d15, Tbc1d30, Tent4a,
Thoc1, Thsd7a, Timm21, Tm9sf3, Tmeff2, Tmem132c, Tmem178, Tmem41b, Tmem65, Tpcn1, Traf7, Trpc1, Trpm7, Tsc22d2, Ttc21b, Ube2n, Usp30, Xiap, Xpnpep3, Xylt1, Ythdf2, Zbtb1, Zbtb21, Zcchc14, Zfand4,
Zfp236, Zfp366, Zfp507, Zfp638, Zfp644, Zfp703, Zfp804a, Zfr, Zfyve9, Zhx2, Zmym4, Znrf2

Predicted targets whose best site is 7mer-m8 (328):
Pawr, Ube2z, Pbrm1, Strn, Rbm20, Fam53c, Sox5, Cfap44, Ywhae, Strbp, Dclre1b, Rnf41, Immt, Cstf3, Pnpo, Stimate, Ten1, Cdk5rap2, Utp4, Twf1, Dnajc14, Epc2, Slc25a12, Hp1bp3, Crebzf,
Pura, Hip1, Anapc1, P3h1, Fzd8, Trappc10, Dag1, Crip2, Eif4ebp2, Mef2a, Gdnf, Arhgap44, Tardbp, Dmc1, Pou4f2, Shisa9, Ss18, Arhgef17, Pou2f1, Phlpp1, Zbtb20, Crim1, Cpsf6, Rbm26, Mapk6,
Map3k1, Gm9804, Trim9, Bdnf, Cux1, Pogz, Hipk1, Nhlrc3, Rhoq, Rheb, Akirin1, Alkbh3, Ndst1, Acvr1b, Gtpbp1, Scamp1, Rbpms2, Nabp1, Slc16a5, P4ha1, Tanc2, Mta3, Bud13, Mdga2, Nup153,
Igf2bp1, Pomgnt1, Ddhd2, Sox11, Cep85l, Gpm6a, Kctd16, Dnai4, Prkcb, Znrd2, Rorb, Ubn2, Emsy, Cspg4b, Khnyn, Adat2, Rnd3, Snx11, Nr6a1, Dyrk1a, Ssx2ip, Sdc4, Larp7, Fubp1, Mark3,
Hnrnpu, Agps, Cdk6, Zbtb18, Pcdh1, Supt16, Vdac2, Klf13, Clock, Lrrk1, Ednra, Rims4, Atf1, Rprd1a, Chsy1, Ppargc1b, Pde7a, Ubn1, Per2, Sgk1, Sp4, Mob3b, Rpgrip1l, Calm3, Cdc73,
Morf4l1, Sel1l, Rgmb, Rev1, Otop3, Bmp7, Arhgap5, Sh3pxd2a, Hoxa10, Tgfbr3, Mecom, Nacc2, Spop, Slitrk4, Stag2, Ggnbp2, Ythdf3, Ppp1cb, Cbfa2t2, Hcn1, Srsf1, Tspan33, Paip1, Mbtd1, Gad2,
Elavl4, Rapgef1, Fbxo32, R3hdm2, Fip1l1, Mbnl2, Kcnb2, Ube3a, Bcl11b, Mex3c, Actc1, Rbm27, Cacna2d1, Brwd3, Actn2, Chrnb4, Ranbp1, Hnrnpul2, Ssr1, Thbs2, Marchf7, Sox6, Ilrun, Camk2n1, Srgap1,
Ephb2, Csnk1e, Appbp2, Rybp, Pitpnm3, Pvalb, Ar, Pdcd10, Bhlhe41, Scd2, Zswim6, Timp2, Zfx, Pou3f2, Szrd1, Hmgcll1, Tmem43, S1pr1, Dcaf6, Eef1akmt3, Cdk17, Cnbp, BC005537, Cnr1, Hycc2,
Bin3, Mtf2, Cavin2, Rimklb, Pik3c3, Pou6f1, Fignl2, Zfp148, Chsy3, Htr1b, Nkrf, Sp9, Rcor1, Cited2, Luc7l3, Zfp280c, Peli1, Dennd1b, Smad9, Mcmbp, Macir, Septin7, Kcnn3, Cd164, Pak3,
Asxl3, Lhx4, Elavl1, Tnik, Foxg1, Myl12a, Tcerg1, Spast, Cdc6, Cbl, Ip6k3, 5730522E02Rik, Arhgap32, Nr2f2, Josd1, Abca2, Tectb, Stx1b, Cacna1d, Ireb2, Dpf1, Chic2, Glis3, C2cd4c, Ctnna3,
Ncoa1, Gpr63, Camk1d, Zfhx4, Ctbp2, Ets1, Kmt2d, Stau2, Siah1a, Gm10797, Zfp827, Pde3a, Maml3, Cyp2s1, F2, Sh2d2a, Tenm2, Tmem183a, Cdc42ep4, Foxk2, Ube2w, Rp1l1, Camk2g, Gskip, Usp7,
Clcf1, Lpgat1, Cacna1c, Celf1, Prtg, Ccnt2, Grin2b, Minar1, Ppp4r3b, Itgb5, Rgs17, Dedd, Aff2, Ptk2, Nfib, Ranbp9, Atp7a, Ark2n, Ccdc177, Slitrk5, Large1, Nhlh2, Hsdl2, Mtcl2, Cilp,
Nufip2, Pja2, Cpne4, Dnmt3a, Etf1, Kcng3, Gse1, Nfyb, Ank2, Pde4d, U2surp, Ap3m1, St8sia2, Nrxn2, Mindy2, Ubap1, Mvb12b, Adgrb3, Gmfb, Cers6, A730049H05Rik, Uhmk1, Snrpb2, Ptch1, A530084C06Rik,
Slc22a21, Glcci1, Cdk8

Predicted targets whose best site is 8mer (172):
4930426L09Rik, A130010J15Rik, A730071L15Rik, Aass, Abhd6, Ablim1, Abtb3, Acadsb, Ago3, Alg14, Ankrd13c, Ap1g1, Aspscr1, Atp8a2, Atrn, Bckdhb, Bend6, Bmi1, Braf, Btbd9, Camkv, Cbx4, Cd55, Cdc14a, Celf2,
Cep43, Cep57, Cert1, Cimap1a, Clcn3, Clcn5, Clpx, Ctnnd2, Cyb5b, D1Pas1, Dcbld2, Ddit4, Ddx3x, Dhx40, Dpp8, Efcab14, Ell2, Entpd7, Fam187a, Fkbp5, Foxo3, Frmd4a, Gabbr2, Gad1, Gatb,
Gdf11, Gdpd1, Gmps, Gpr22, Gramd2b, Gria3, Grk3, Hdx, Hnrnph1, Hnrnph2, Hoxc9, Hspa4, Hspa5, Igf1, Itpr2, Itpripl1, Jag2, Kat2b, Kbtbd7, Kcns2, Kctd14, Kpna2, Lhx2, Lpp, Map3k2,
Map3k4, Mapk10, Mast4, Mblac2, Me2, Megf9, Mfhas1, Mgat2, Ms4a18, Nat14, Ndnf, Neurod6, Nfat5, Nlgn1, Nopchap1, Npas3, Nrp2, Ntng1, Nup160, Onecut1, Onecut2, P2rx3, Paqr9, Pcdh9, Peg3,
Plaa, Pnpla8, Poldip3, Porcn, Pou3f1, Ppfibp1, Ppp1r17, Ppp6c, Prickle1, Prr7, Prrc2a, Psmd7, Psme3, Ptbp2, Pten, Ptf1a, Qrfpr, Rad18, Ran, Rasd2, Rfx4, Rhoj, Rictor, Runx3, S1pr3,
Sacs, Samd4, Satb1, Sbno1, Sesn3, Skida1, Slc25a30, Slc30a1, Smtnl2, Snrpb, Spsb1, Srsf5, St18, Stk35, Syt14, Taf3, Tcf4, Tecpr2, Tgfb2, Tmed9, Tmem176a, Tnfrsf21, Trim32, Trim41, Trim71,
Trip4, Ube2q1, Ublcp1, Ugdh, Unc13c, Usp32, Vezf1, Vgll4, Vps13d, Washc4, Wdfy1, Wdtc1, Wnk1, Ythdc2, Zbtb37, Zfand3, Zfand5, Zfp180, Zfp281, Zfp503, Zfp516, Zmiz1
